Mononuclear phagocyte, Intestine
Homo sapiens, CellMarker 2.0

Cell Ontology: CL:0000113
Papers: Optimal Isolation Protocols for Examining and Interrogating Mononuclear Phagocytes From Human Intestinal Tissue. Frontiers in immunology 2021 (PMID 34566985)
Tissue: Intestine
Condition: normal

Marker genes (2):
- ITGAM (integrin subunit alpha M): experiment (PMID 34566985)
- ITGAX (integrin subunit alpha X): experiment (PMID 34566985)
